# mesangial cell development

Organism: Bos taurus
Source: Gene Ontology annotations
Aspect: biological process
Evidence codes: IEA electronic annotation; ISS sequence or structural similarity

The process whose specific outcome is the progression of a mesangial cell in the kidney over time, from its formation to the mature structure.

Genes annotated directly (1):
- OSR1 (odd-skipped related transcription factor 1): involved in, ISS; IEA

Further genes annotated to more specific terms (2):
- ACTA2 (actin alpha 2, smooth muscle)
- NOTCH1 (notch receptor 1)

Identifier: GO:0072143
Parent terms: is a cell development; part of mesangial cell differentiation
Child terms with annotated genes: glomerular mesangial cell development (2)
